Disease: autosomal recessive intellectual developmental disorder 34
Species: Homo sapiens
Database: Rat Genome Database disease ontology annotations
Description: An autosomal recessive intellectual developmental disorder that has material basis in homozygous or compound heterozygous mutation in the CRADD gene on chromosome 12q22.
Identifier: DOID:0081200
Synonyms: autosomal recessive intellectual developmental disorder 34 with variant lissencephaly; autosomal recessive mental retardation 34 with variant lissencephaly; CRADD-RELATED CONDITION; INTELLECTUAL DISABILITY, AUTOSOMAL RECESSIVE 34; MRT34
Parent terms: is a lissencephaly; is a autosomal recessive intellectual developmental disorder
Evidence codes: IAGP association of genotype and phenotype

Genes annotated directly (1):
- CRADD (CARD and death domain containing adaptor protein): IAGP from OMIM; IAGP from ClinVar PMID:22279524; IAGP from ClinVar PMID:25741868; 2 more
